dibasic protein processing (GO:0090472)
Mus musculus, miEAA, GO Annotations indirect mature

microRNAs (3):
- mmu-miR-19b-3p
- mmu-miR-149-5p
- mmu-miR-9-5p
